Organism: Homo sapiens
Source: Enrichr library Rummagene signatures
Set type: gene sets mined from supplementary tables of open-access papers
Resource: https://rummagene.com/

Labelled down (431):
CCDC24, CA11, GTF2IRD2B, CYSRT1, RPS3A, CDK5RAP3, LRRC37A2, PDLIM1, BBS5, FAM117B, FLNA, CD37, ARHGAP4, VMA22, CRTC2, FAM120B, SEMA4A, TRABD, RPL30, CSTA, PHRF1, ABCA5, RPL7, UPK3BL1, LRRC45,
KLKB1, RPS9, MOSPD3, TPT1, ESPN, ABHD3, APOE, JOSD2, S100A8, KDM1B, GCFC2, RPS6, EEF1A1P5, RPL9, LAMTOR4, CCDC88B, ALDOC, HOXB3, FASTKD4, C2CD2, RPL26L1, ZSCAN30, ATG16L2, PET100, RPS16,
FAM168A, CEBPD, RPL18A, RPL15, ORAI3, DGKH, ECH1, CCT3, RPS21, RPL26, TMEM9, STING1, NME3, MEGF6, NPC2, SEL1L3, PBXIP1, CD300LF, LTB4R, NCAM2, FES, OSBPL7, PIGZ, MS4A3, CXCR4,
USP35, SDF2L1, TRIM66, MMP15, RPL36A, TRPM4, PNRC1, NKD2, CYBA, OLFML3, NOP53, COPG2, PDK2, IFI27L2, MTURN, TRAPPC6A, NR2F6, FBXO44, RPL37A, TF, RPL10A, PGGHG, AMY1B, RPS29, ARRDC4,
BBLN, DNPH1, VAMP8, RALGAPA2, PRTN3, RPL39, ADAT2, TMC8, RPS3, DENND6B, CCDC28A, RPS18, BCL7C, RPLP1, TBC1D23, OBSL1, SLPI, ALG13, NDUFA5, PROS1, DHRS9, CTSG, UCP2, COA5, RPL29,
SMIM20, MXD4, SEPTIN3, RPL27, RNF181, RPL34, DEFB1, C3, FUCA1, PRDX5, CYTH2, ITGA3, HLA-DRA, ZNF579, PPP1R35, TRAF1, UNC13D, WNK4, IGFBP2, CETN2, MAGEA9B, RTN2, TMEM9B, FGL1, MSRB3,
TMEM60, ABHD17A, IQCC, NOL9, MILR1, S100A6, C1QTNF6, CRELD2, CCNG2, TMEM41B, RPL28, FBXW4, GSDMD, NPDC1, IFI27L1, CCDC85B, HLA-DQB2, MAGEB4, ANKRD24, CCDC32, ID2, RPS27, MAGEB2, USF2, TMEM37,
MYPOP, SOCS2, GTF2IRD2, TMEM101, RPS10, RNASET2, TOMM7, CASTOR1, CLDN9, CSF3R, CAMKK2, ETFB, GPSM1, STXBP2, CTSF, MYOZ1, PLD3, CCDC9B, ATG14, MS4A4E, UVSSA, C5, RPL31, PHETA1, COL11A2,
ZC3H12D, CFP, COX7A2L, COL9A2, RPS23, RPLP2, ZNF503, KCND1, UQCR11, AMY2A, EMB, ARHGEF17, RPL14, CLEC11A, SEC16B, COX19, AMY1C, PIP5KL1, TRANK1, GAPT, GABBR2, RPL36, DCAF5, COL6A2, ZMYM6,
GNG7, MAGEA8, PCMTD2, ATP5MJ, COMMD6, PYROXD2, B9D2, GPA33, PPP1R3A, ANKRD13D, ZNF518A, GAL3ST4, RPS27A, STAC3, MAGEB1, TPT1P8, OAZ2, MAGEA3, CRY2, THEM6, COL6A1, EPAS1, NREP, DDIT4, AAMDC,
RPL24, TBC1D1, HOXA10, RPS8, TBKBP1, P4HTM, MAP3K10, NOTUM, MAGEA9, TIMCC, WDTC1, SLC40A1, SEMA6B, GCSH, PPOX, PI4KB, RPL37AP8, TMEM222, MAGEA4, SDSL, RPS20, PATL2, PPIC, RPL32, ARF5,
MARCHF2, ARSA, ALKBH7, ZNF768, RPS13, TRAPPC5, PPDPF, DOC2A, PRUNE2, GPBP1, POU4F1, CD59, SYF2, ARHGAP9, AIG1, COPS9, RPL22, PIPOX, MROH6, ACADVL, GTF2H5, RPL17, SESN1, NUDT2, C1QA,
LTA4H, GRN, ZNF276, RPS25, HIF1AN, LTC4S, SLC16A9, MAGEA11, HENMT1, NCKAP5L, FOS, CITED4, UCP3, NCALD, METRN, ZNF414, GABARAP, PLA2G4B, RPL23, ATP5MC2, TRMT1, RPS4X, RPS28, TMEM256, CHCHD1,
RABAC1, MAP1LC3A, TXNIP, ZNF652, AMY2B, ENHO, BUD13, F11R, DOLPP1, F13A1, RPL21, GLRX, HLA-DQB1, KANSL1, RPL27A, RPP25L, AOC1, ZNF317, AIFM3, RPS12, DLX3, PALD1, EEF1G, UCN, A1BG,
PTP4A3, KCNE3, ZNF580, PTGDS, CES3, TCIRG1, IL2RG, PENK, NPTX1, CLSTN3, CASTOR2, AMY1A, PKP4, ELANE, NUDT14, SUOX, HLA-DMA, LMTK3, SERTAD3, CBX7, FZD2, GCA, ZEB1, SLC25A42, BIK,
CRYL1, RPS14, MAGEA6, SCAND1, TP53INP2, ST6GALNAC4, S100A4, SEZ6L2, NOXA1, PTCH2, CYB5R1, CASTOR3P, IFI27, FRAT1, LRRC37A, NDUFA2, SALL4, YPEL5, MARCKS, NFYA, POLE4, MAGEA10, CST3, RPL37, CAPN3,
PRAM1, ITGAX, IFT172, ZCCHC17, RPS11, LRRC37A3, LRRC37B, TANGO2, FCGRT, RPS24, NFE2, MED18, G0S2, RPL13, CFD, EIF3F, MS4A4A, EEF1A1, NAIP, COL4A5, SNX24, S100A9, TMEM102, UBXN6, RPS19,
RPL13A, H6PD, FMO5, JMJD7-PLA2G4B, RPL35A, PPM1H

Set: PMC5903287-NIHMS956886-supplement-Table 2.xls-THP1 THP2 Cds Exp Down-Gene
Study: PMC5903287
